Osteoblasts
Homo sapiens, PanglaoDB

Organ: Bone
Germ layer: Mesoderm

Canonical markers (61):
ALPL BGLAP C5AR1 CALB1 CCL11 CCN5 CD44 COL11A1 COL11A2 COL12A1 COL1A1 CX3CL1 CXCL12 CYP27B1 EFNB2 EGFL6 EPHB4 ESR1 F2R FAS FGFR1 FGFR2 FOXO1 GPER1 HIF1A
IBSP IL33 INSR ITGA2 ITGA5 LRP4 LRP5 MAGED1 MMP13 NF2 NLRP3 NOD1 NOD2 NPNT OLFML1 P2RX4 P2RX5 PARD6G PENK PHEX PLCD4 POSTN PTH1R RUNX2 SFRP4
SLC6A6 SOCS3 SP7 SPP1 THY1 TLR5 TNFRSF10A TNFSF11 VCAM1 VDR WNT5A

Other markers (2):
- BMP1 (bone morphogenetic protein 1)
- OLFML2B (olfactomedin like 2B)
